# menadiol geranylgeranyltransferase activity

Organism: Drosophila melanogaster
Source: Gene Ontology annotations
Aspect: molecular function
Evidence codes: ISS sequence or structural similarity

Catalysis of the reaction: menadiol + (2E,6E,10E)-geranylgeranyl diphosphate = menaquinol-4 + diphosphate.

Genes annotated directly (1):
- heix (heixuedian): enables, ISS

Identifier: GO:0120566
Parent terms: is a prenyltransferase activity
